Organism: Danio rerio
Source: Gene Ontology annotations
Aspect: biological process
Evidence codes: IBA biological aspect of ancestor; IEA electronic annotation; IMP mutant phenotype

Genes annotated directly (5):
- otomp (otolith matrix protein): involved in, IBA
- meltf (melanotransferrin): involved in, IBA; IEA
- slc40a1 (solute carrier family 40 member 1): acts upstream of or within, IMP PMID:10693807; IMP PMID:15902304
- tfa (transferrin-a): acts upstream of or within, IMP PMID:19047682 | involved in, IBA; IEA
- fthl30 (ferritin, heavy polypeptide-like 30): involved in, IEA

Further genes annotated to more specific terms (12):
- hpxa (hemopexin a)
- flvcr2a (FLVCR choline and putative heme transporter 2a)
- abcb6a (ATP binding cassette subfamily B member 6 (LAN blood group) a)
- slc39a14 (solute carrier family 39 member 14)
- slc11a2 (solute carrier family 11 member 2)
- abcb6b (ATP binding cassette subfamily B member 6 (LAN blood group) b)
- flvcr1 (FLVCR choline and heme transporter 1)
- slc48a1b (solute carrier family 48 member 1b)
- abcb7 (ATP binding cassette subfamily B member 7)
- slc48a1a (solute carrier family 48 member 1a)
- si:ch211-254p10.2 (si:ch211-254p10.2)
- slc25a28 (solute carrier family 25 member 28)

GO term: iron ion transport
The directed movement of iron (Fe) ions into, out of or within a cell, or between cells, by means of some agent such as a transporter or pore.
Identifier: GO:0006826
Synonyms: iron transport
Parent terms: is a transition metal ion transport
Child terms with annotated genes: iron import into cell (1); iron ion transmembrane transport (8); iron coordination entity transport (8)
